Organism: Homo sapiens
Source: Human Protein Atlas (part 3 of 3)

Genes, continued:
- PITPNM3 (PITPNM family member 3): (group enriched, 1984643.9 Intensity)
- PKIA: (group enriched, 1261155.2 Intensity)
- PLA2G2F: (group enriched, 195132.8 Intensity)
- PLA2G6: (group enriched, 2097627.5 Intensity)
- PLAAT3 (phospholipase A and acyltransferase 3): (cell type enhanced, 3759606.0 Intensity)
- PLCB1: (group enriched, 113617561.8 Intensity)
- PLCD3: (cell type enhanced, 8435639.2 Intensity)
- PLCH2: (group enriched, 3204445.6 Intensity)
- PLD2: (cell type enhanced, 1713579.3 Intensity)
- PLEKHB1: (group enriched, 17523449.8 Intensity)
- PLK1 (polo like kinase 1): (group enriched, 503193.0 Intensity)
- PLLP: (cell type enriched, 50714543.9 Intensity)
- PLP1: (cell type enriched, 2210949595.1 Intensity)
- PLPP4: (group enriched, 1243637.4 Intensity)
- PLPPR4: (group enriched, 8165894.1 Intensity)
- PLSCR4: (cell type enhanced, 4871146.3 Intensity)
- PLXNA1: (group enriched, 25012555.7 Intensity)
- PLXNA2: (cell type enhanced, 7347404.3 Intensity)
- PLXNA4: (group enriched, 14795138.9 Intensity)
- PLXNB1 (plexin B1): (cell type enhanced, 9430871.4 Intensity)
- PLXNB3: (cell type enhanced, 2998160.7 Intensity)
- PMM1: (group enriched, 8888806.6 Intensity)
- PMP2: (group enriched, 35481382.0 Intensity)
- PNMA6F: (group enriched, 882356.9 Intensity)
- PNPLA7: (cell type enhanced, 760945.1 Intensity)
- PODXL2: (group enriched, 415533.4 Intensity)
- PPCDC: (group enriched, 388648.8 Intensity)
- PPEF1: (group enriched, 2397219.2 Intensity)
- PPFIA2: (group enriched, 34064737.8 Intensity)
- PPFIA3 (PPFI scaffold protein A3): (group enriched, 31485772.9 Intensity)
- PPFIA4: (group enriched, 5005069.6 Intensity)
- PPM1E: (group enriched, 9925642.5 Intensity)
- PPM1H: (cell type enhanced, 23297703.7 Intensity)
- PPM1J: (group enriched, 846864.6 Intensity)
- PPP1R11: (group enriched, 26604.8 Intensity)
- PPP1R16B: (group enriched, 422410.4 Intensity)
- PPP1R1B (protein phosphatase 1 regulatory inhibitor subunit 1B): (group enriched, 1214255.2 Intensity)
- PPP1R3F: (group enriched, 3275668.6 Intensity)
- PPP2CB: (cell type enhanced, 82041826.5 Intensity)
- PPP2R2C: (group enriched, 804063.7 Intensity)
- PPP2R5B: (group enriched, 5774449.1 Intensity)
- PPP2R5E: (group enriched, 10980584.3 Intensity)
- PPP3CA: (group enriched, 153733774.9 Intensity)
- PPP3CB: (group enriched, 242055622.7 Intensity)
- PPP3R1: (group enriched, 106663539.8 Intensity)
- PPP4R4: (cell type enhanced, 2756658.7 Intensity)
- PREPL: (group enriched, 14880512.6 Intensity)
- PREX2: (group enriched, 314227.7 Intensity)
- PRKACB: (group enriched, 6972943.3 Intensity)
- PRKCA: (cell type enhanced, 39128845.5 Intensity)
- PRKCB (protein kinase C beta): (cell type enhanced, 45588735.9 Intensity)
- PRKCE (protein kinase C epsilon): (group enriched, 28362859.7 Intensity)
- PRKCG: (group enriched, 39881646.4 Intensity)
- PRMT8: (group enriched, 2092303.6 Intensity)
- PRNP: (group enriched, 33218342.6 Intensity)
- PRR36: (group enriched, 6568523.1 Intensity)
- PRRT1: (group enriched, 1728262.8 Intensity)
- PRRT2: (group enriched, 73854345.6 Intensity)
- PRRT3: (group enriched, 9610351.9 Intensity)
- PRTFDC1 (phosphoribosyl transferase domain containing 1): (cell type enhanced, 9038275.0 Intensity)
- PRXL2B: (cell type enhanced, 7192205.2 Intensity)
- PSD (pleckstrin and Sec7 domain containing): (group enriched, 9062493.3 Intensity)
- PSD2: (group enriched, 2129546.5 Intensity)
- PSD3: (group enriched, 56524670.1 Intensity)
- PSRC1: (group enriched, 615618.9 Intensity)
- PTCH2: (cell type enriched, 196758.7 Intensity)
- PTP4A2: (cell type enhanced, 3095021.9 Intensity)
- PTPDC1: (group enriched, 392435.8 Intensity)
- PTPN5: (group enriched, 1316293.5 Intensity)
- PTPRA: (cell type enhanced, 16100807.2 Intensity)
- PTPRD: (group enriched, 14513747.3 Intensity)
- PTPRR: (cell type enhanced, 225374.7 Intensity)
- PTPRS: (group enriched, 17899559.5 Intensity)
- PTPRT (protein tyrosine phosphatase receptor type T): (group enriched, 1241808.5 Intensity)
- PTPRZ1: (cell type enhanced, 35451325.7 Intensity)
- PVR: (group enriched, 279027.5 Intensity)
- QDPR: (cell type enhanced, 103960354.6 Intensity)
- QPCTL (glutaminyl-peptide cyclotransferase like): (cell type enhanced, 4620080.3 Intensity)
- RAB30: (cell type enhanced, 1035237.9 Intensity)
- RAB33A: (group enriched, 10305541.8 Intensity)
- RAB3A: (group enriched, 83848182.5 Intensity)
- RAB3C: (cell type enhanced, 5470705.1 Intensity)
- RAB40C: (group enriched, 29440.9 Intensity)
- RAB6B: (group enriched, 28516952.3 Intensity)
- RAB6C: (cell type enhanced, 2450851.2 Intensity)
- RAD54L (RAD54 like): (group enriched, 38427.8 Intensity)
- RAP1GAP: (cell type enhanced, 20007318.1 Intensity)
- RAP1GAP2: (group enriched, 5952313.8 Intensity)
- RAP1GDS1: (group enriched, 138777896.7 Intensity)
- RAP2A: (group enriched, 29550372.0 Intensity)
- RAPGEF2: (group enriched, 9918075.5 Intensity)
- RAPGEF4: (group enriched, 6222128.1 Intensity)
- RAPGEF5: (group enriched, 1032244.2 Intensity)
- RASA3: (cell type enhanced, 7665526.6 Intensity)
- RASGRF2: (group enriched, 10154831.2 Intensity)
- RASGRP1: (group enriched, 252074.7 Intensity)
- RASGRP3: (group enriched, 36844.0 Intensity)
- RBBP8NL: (cell type enriched, 273311.2 Intensity)
- RCAN1: (cell type enhanced, 2774027.1 Intensity)
- REEP1: (group enriched, 1518345.7 Intensity)
- REEP2: (group enriched, 8140775.8 Intensity)
- RFTN2: (cell type enriched, 683593.0 Intensity)
- RGMA: (group enriched, 535770.3 Intensity)
- RGS12: (cell type enhanced, 12817248.7 Intensity)
- RGS17: (group enriched, 1632407.2 Intensity)
- RGS20: (cell type enriched, 1110314.6 Intensity)
- RGS6: (group enriched, 14211992.5 Intensity)
- RGS7: (group enriched, 15853000.3 Intensity)
- RGS7BP: (group enriched, 5520553.8 Intensity)
- RHOB: (group enriched, 10259531.3 Intensity)
- RHOF: (cell type enhanced, 1291335.3 Intensity)
- RIMBP2: (group enriched, 2790093.3 Intensity)
- RIMS2 (regulating synaptic membrane exocytosis 2): (group enriched, 1850363.5 Intensity)
- RIMS3: (group enriched, 5312676.1 Intensity)
- RIT1: (group enriched, 1852396.6 Intensity)
- RIT2: (group enriched, 1152508.2 Intensity)
- RLBP1: (cell type enriched, 169244.1 Intensity)
- RNF11: (cell type enhanced, 1121606.5 Intensity)
- ROBO1: (cell type enhanced, 463915.0 Intensity)
- ROBO2 (roundabout guidance receptor 2): (group enriched, 874869.6 Intensity)
- ROGDI: (group enriched, 17996706.3 Intensity)
- RPH3A: (group enriched, 32589489.3 Intensity)
- RPS6KA2: (cell type enhanced, 2918193.5 Intensity)
- RTN1: (group enriched, 82368892.6 Intensity)
- RTN4R: (group enriched, 3875004.3 Intensity)
- RTN4RL1: (group enriched, 1396420.8 Intensity)
- RTN4RL2: (group enriched, 11248509.4 Intensity)
- RUFY3: (group enriched, 95107528.9 Intensity)
- RUNDC3A: (group enriched, 7031731.1 Intensity)
- RUNDC3B: (group enriched, 1379576.2 Intensity)
- RUSC1: (group enriched, 240034.4 Intensity)
- RWDD2A: (cell type enhanced, 1373147.1 Intensity)
- RYR3: (group enriched, 2044032.2 Intensity)
- S100A1: (group enriched, 13721031.6 Intensity)
- S100B: (cell type enhanced, 76120369.5 Intensity)
- S1PR1: (cell type enhanced, 1843459.1 Intensity)
- S1PR5 (sphingosine-1-phosphate receptor 5): (cell type enriched, 1474367.1 Intensity)
- SAMD14: (group enriched, 1625017.1 Intensity)
- SBF1: (cell type enhanced, 56453809.7 Intensity)
- SCAI: (group enriched, 18008097.5 Intensity)
- SCAMP5: (cell type enhanced, 17430472.0 Intensity)
- SCG2: (group enriched, 48022145.9 Intensity)
- SCN1A: (group enriched, 309338.6 Intensity)
- SCN2A: (group enriched, 30514282.5 Intensity)
- SCN2B: (group enriched, 387162.1 Intensity)
- SCN3A: (group enriched, 1625575.8 Intensity)
- SCN3B: (group enriched, 1495342.2 Intensity)
- SCN8A: (group enriched, 1327643.2 Intensity)
- SCRN1: (group enriched, 76497140.6 Intensity)
- SDK2: (group enriched, 2251955.3 Intensity)
- SEMA4D: (cell type enhanced, 1318804.8 Intensity)
- SEMA4F: (cell type enriched, 223342.9 Intensity)
- SEMA6A: (cell type enriched, 144104.1 Intensity)
- SEMA6B (semaphorin 6B): (cell type enriched, 5743686.9 Intensity)
- SEMA7A (semaphorin 7A (JohnMiltonHagen blood group)): (group enriched, 1072520.8 Intensity)
- SEPTIN11: (cell type enhanced, 228644586.2 Intensity)
- SEPTIN3: (group enriched, 90482271.5 Intensity)
- SEPTIN4: (group enriched, 41821631.1 Intensity)
- SEPTIN5: (group enriched, 85348795.0 Intensity)
- SEPTIN7: (cell type enhanced, 256007313.3 Intensity)
- SEPTIN8: (cell type enhanced, 224111940.1 Intensity)
- SERINC3: (cell type enriched, 8486.6 Intensity)
- SERINC5: (cell type enhanced, 18746572.0 Intensity)
- SESTD1: (group enriched, 5692230.2 Intensity)
- SEZ6L: (group enriched, 7179603.8 Intensity)
- SFXN5 (sideroflexin 5): (cell type enhanced, 35684787.1 Intensity)
- SGSM1: (group enriched, 1907710.7 Intensity)
- SGSM2: (group enriched, 520990.4 Intensity)
- SGTB: (group enriched, 10862053.9 Intensity)
- SH2D5 (SH2 domain containing 5): (group enriched, 755817.1 Intensity)
- SH3BGRL2: (cell type enhanced, 21528624.5 Intensity)
- SH3BP4: (cell type enhanced, 3397085.2 Intensity)
- SH3GL2: (group enriched, 79081650.4 Intensity)
- SH3GL3: (group enriched, 25600444.9 Intensity)
- SH3PXD2A: (cell type enhanced, 2290164.1 Intensity)
- SH3TC2 (SH3 domain and tetratricopeptide repeats 2): (group enriched, 517395.6 Intensity)
- SHANK1: (group enriched, 5487732.0 Intensity)
- SHC3: (group enriched, 1365577.7 Intensity)
- SHISA4: (group enriched, 2203142.1 Intensity)
- SHISA7: (group enriched, 835468.4 Intensity)
- SHISA9: (group enriched, 950132.5 Intensity)
- SIK2: (cell type enhanced, 518503.8 Intensity)
- SIK3: (cell type enhanced, 3429628.3 Intensity)
- SIRPA: (group enriched, 125364722.5 Intensity)
- SIRT2: (group enriched, 392054159.1 Intensity)
- SKOR1 (SKI family transcriptional corepressor 1): (cell type enriched, 631288.8 Intensity)
- SLC12A2: (cell type enhanced, 30392936.2 Intensity)
- SLC12A5: (group enriched, 14904986.2 Intensity)
- SLC14A1: (group enriched, 13743294.5 Intensity)
- SLC15A2: (cell type enriched, 1303654.3 Intensity)
- SLC17A7: (cell type enhanced, 59762953.2 Intensity)
- SLC18B1: (cell type enhanced, 446071.9 Intensity)
- SLC1A2 (solute carrier family 1 member 2): (group enriched, 199033931.0 Intensity)
- SLC1A3: (group enriched, 99613213.6 Intensity)
- SLC1A4: (cell type enhanced, 90580403.1 Intensity)
- SLC22A23: (group enriched, 2226783.3 Intensity)
- SLC24A2 (solute carrier family 24 member 2): (group enriched, 1727297.2 Intensity)
- SLC25A14 (solute carrier family 25 member 14): (group enriched, 618956.8 Intensity)
- SLC25A18: (group enriched, 22536686.5 Intensity)
- SLC25A22: (group enriched, 16494653.6 Intensity)
- SLC25A25: (cell type enhanced, 4609545.4 Intensity)
- SLC25A27: (group enriched, 7142127.5 Intensity)
- SLC2A13: (cell type enhanced, 2028386.9 Intensity)
- SLC2A3: (group enriched, 27292932.5 Intensity)
- SLC30A3: (group enriched, 34115583.4 Intensity)
- SLC32A1: (group enriched, 9490555.9 Intensity)
- SLC39A10: (group enriched, 2536895.5 Intensity)
- SLC3A2: (group enriched, 105299660.3 Intensity)
- SLC44A1: (group enriched, 32619846.4 Intensity)
- SLC4A10: (group enriched, 16133513.1 Intensity)
- SLC4A8: (group enriched, 1230262.0 Intensity)
- SLC5A6: (group enriched, 443684.5 Intensity)
- SLC60A1 (solute carrier family 60 member 1): (group enriched, 4870806.5 Intensity)
- SLC6A1: (cell type enhanced, 8245886.5 Intensity)
- SLC6A11: (group enriched, 3217681.9 Intensity)
- SLC6A17: (group enriched, 32982510.5 Intensity)
- SLC6A9 (solute carrier family 6 member 9): (group enriched, 1713803.5 Intensity)
- SLC7A11: (cell type enriched, 284501.4 Intensity)
- SLC7A14 (solute carrier family 7 member 14): (group enriched, 2665958.2 Intensity)
- SLC7A5: (group enriched, 11314260.4 Intensity)
- SLC8A2: (group enriched, 97638430.7 Intensity)
- SLC8A3: (cell type enhanced, 416793.5 Intensity)
- SLC9A6: (group enriched, 1898314.9 Intensity)
- SLC9A7: (group enriched, 55322.6 Intensity)
- SLCO1A2: (cell type enhanced, 14870.0 Intensity)
- SLITRK1: (group enriched, 3150067.7 Intensity)
- SLITRK2: (group enriched, 153218.6 Intensity)
- SLITRK3: (group enriched, 38312.8 Intensity)
- SLITRK4: (cell type enhanced, 31557490.3 Intensity)
- SMIM13: (group enriched, 946136.5 Intensity)
- SMIM43: (group enriched, 6420.5 Intensity)
- SMPD3: (cell type enhanced, 1835218.0 Intensity)
- SNAP25: (group enriched, 197986803.4 Intensity)
- SNAP47: (cell type enhanced, 953534.2 Intensity)
- SNAP91: (group enriched, 193915324.1 Intensity)
- SNCA: (group enriched, 144206858.8 Intensity)
- SNCB: (group enriched, 75030920.0 Intensity)
- SNCG: (group enriched, 65463869.4 Intensity)
- SNPH: (group enriched, 7564050.3 Intensity)
- SNX22: (group enriched, 19752.4 Intensity)
- SNX32: (group enriched, 1662483.2 Intensity)
- SORCS1: (group enriched, 1006322.5 Intensity)
- SORCS3: (group enriched, 375941.7 Intensity)
- SPARCL1: (group enriched, 13450938.0 Intensity)
- SPATA2: (group enriched, 5824593.8 Intensity)
- SPATA2L: (group enriched, 1287449.7 Intensity)
- SPOCK1: (group enriched, 207228.6 Intensity)
- SPOCK2 (SPARC (osteonectin), cwcv and kazal like domains proteoglycan 2): (cell type enhanced, 1430579.8 Intensity)
- SPP1: (group enriched, 122176.1 Intensity)
- SPRED2: (group enriched, 590825.4 Intensity)
- SPRING1 (SREBF pathway regulator in golgi 1): (cell type enriched, 22460.9 Intensity)
- SPTBN1: (cell type enhanced, 1973757816.7 Intensity)
- SPTBN4: (cell type enhanced, 38589436.6 Intensity)
- SRGAP3: (group enriched, 13565677.6 Intensity)
- SSTR2: (group enriched, 62994.7 Intensity)
- STAC2: (group enriched, 698754.3 Intensity)
- STK32C: (group enriched, 4772458.9 Intensity)
- STMN1: (group enriched, 240230322.6 Intensity)
- STMN2: (group enriched, 22669750.0 Intensity)
- STMN3: (group enriched, 5548688.8 Intensity)
- STUM: (group enriched, 31236393.2 Intensity)
- STX1A: (cell type enhanced, 234273426.9 Intensity)
- STX1B: (cell type enhanced, 375603562.7 Intensity)
- STXBP1: (group enriched, 1394536009.6 Intensity)
- STXBP5: (group enriched, 21277915.5 Intensity)
- STXBP5L: (cell type enhanced, 2954576.8 Intensity)
- STXBP6: (cell type enhanced, 5296558.3 Intensity)
- SULT4A1: (group enriched, 3853028.9 Intensity)
- SV2A: (group enriched, 74630285.9 Intensity)
- SV2B: (cell type enhanced, 32850700.2 Intensity)
- SV2C: (group enriched, 132699.2 Intensity)
- SVIP: (cell type enhanced, 10714146.2 Intensity)
- SVOP: (group enriched, 575756.9 Intensity)
- SYN1: (group enriched, 749936860.3 Intensity)
- SYN2: (cell type enhanced, 186115841.9 Intensity)
- SYN3: (cell type enhanced, 10961169.4 Intensity)
- SYNGAP1: (group enriched, 47226375.1 Intensity)
- SYNGR1: (group enriched, 97709905.1 Intensity)
- SYNGR3: (group enriched, 97289661.6 Intensity)
- SYNJ1: (group enriched, 207899986.9 Intensity)
- SYNPR: (group enriched, 930427.3 Intensity)
- SYP: (cell type enhanced, 46974315.6 Intensity)
- SYT1: (group enriched, 248217539.3 Intensity)
- SYT11: (group enriched, 1610128.9 Intensity)
- SYT12: (group enriched, 14625481.2 Intensity)
- SYT17: (cell type enhanced, 2714729.1 Intensity)
- SYT3: (group enriched, 1281025.3 Intensity)
- SYT5: (group enriched, 7930458.9 Intensity)
- SYT7: (group enriched, 19995416.9 Intensity)
- TAGLN3: (group enriched, 186114680.1 Intensity)
- TBATA: (group enriched, 37363.0 Intensity)
- TBC1D24 (TBC1 domain family member 24): (cell type enhanced, 16924250.5 Intensity)
- TBC1D25: (group enriched, 316922.6 Intensity)
- TCEAL7: (group enriched, 206619.7 Intensity)
- TCP11L1: (group enriched, 8452128.1 Intensity)
- TECTA: (cell type enriched, 31682.4 Intensity)
- TENM2: (group enriched, 525416.1 Intensity)
- TENM3: (group enriched, 2779477.0 Intensity)
- TENM4: (group enriched, 1872607.9 Intensity)
- TESPA1 (thymocyte expressed, positive selection associated 1): (cell type enhanced, 1962963.0 Intensity)
- TEX2: (cell type enhanced, 2707558.7 Intensity)
- TH: (group enriched, 269851.3 Intensity)
- THEMIS: (cell type enhanced, 16239163.5 Intensity)
- THY1: (group enriched, 256288009.0 Intensity)
- TIAM1: (cell type enhanced, 2228875.1 Intensity)
- TIAM2: (group enriched, 11451903.3 Intensity)
- TMCC2: (group enriched, 262974.6 Intensity)
- TMEFF1: (group enriched, 19566.6 Intensity)
- TMEM121B (transmembrane protein 121B): (group enriched, 1438459.6 Intensity)
- TMEM132A: (group enriched, 2721547.5 Intensity)
- TMEM132C: (cell type enriched, 178399.4 Intensity)
- TMEM132D: (group enriched, 156691.3 Intensity)
- TMEM151A: (group enriched, 111916.9 Intensity)
- TMEM163 (transmembrane protein 163): (cell type enhanced, 5048503.7 Intensity)
- TMEM169: (group enriched, 70130.2 Intensity)
- TMEM178B: (group enriched, 1083341.9 Intensity)
- TMEM229A (transmembrane protein 229A): (group enriched, 18140.9 Intensity)
- TMEM25: (group enriched, 68724.4 Intensity)
- TMEM275: (group enriched, 486762.9 Intensity)
- TMEM63C: (cell type enhanced, 1482460.0 Intensity)
- TMEM86A: (group enriched, 18610.5 Intensity)
- TMEM98: (cell type enhanced, 24990.4 Intensity)
- TMOD2: (group enriched, 63660496.5 Intensity)
- TNIK: (cell type enhanced, 3716492.5 Intensity)
- TNR: (group enriched, 739082400.9 Intensity)
- TPGS1: (group enriched, 1016084.0 Intensity)
- TPPP: (group enriched, 305228226.3 Intensity)
- TPRG1L: (cell type enhanced, 4687850.5 Intensity)
- TRHDE: (group enriched, 677536.0 Intensity)
- TRIM2: (cell type enhanced, 72528652.1 Intensity)
- TRIM3: (group enriched, 21460783.8 Intensity)
- TRIM36 (tripartite motif containing 36): (group enriched, 8962355.3 Intensity)
- TRIM46: (group enriched, 3645577.4 Intensity)
- TRIM9: (group enriched, 2875615.1 Intensity)
- TRIO: (group enriched, 13555658.7 Intensity)
- TRPM3: (group enriched, 187387.0 Intensity)
- TSC22D1: (cell type enhanced, 6658548.5 Intensity)
- TSHR: (cell type enriched, 16103.6 Intensity)
- TSPAN15: (cell type enhanced, 7325545.5 Intensity)
- TSPAN7: (group enriched, 486841.2 Intensity)
- TTBK1: (group enriched, 891449.7 Intensity)
- TTBK2: (group enriched, 1416755.4 Intensity)
- TTC9: (cell type enhanced, 3921827.8 Intensity)
- TTC9B: (group enriched, 7222219.6 Intensity)
- TTYH1: (group enriched, 27509181.7 Intensity)
- TTYH2 (tweety family member 2): (group enriched, 1497830.4 Intensity)
- TTYH3: (cell type enhanced, 9704709.9 Intensity)
- TUBA4A: (group enriched, 2744238068.9 Intensity)
- TUBB: (cell type enhanced, 5013329481.2 Intensity)
- TUBB2B: (group enriched, 26832370.9 Intensity)
- TUBB3 (tubulin beta 3 class III): (group enriched, 671139358.7 Intensity)
- TUBB4A: (group enriched, 1758911553.6 Intensity)
- TUSC2: (cell type enhanced, 1112238.5 Intensity)
- TYRO3: (group enriched, 3460633.3 Intensity)
- UBASH3B: (cell type enhanced, 1002154.9 Intensity)
- UCHL1: (cell type enhanced, 631748728.7 Intensity)
- UGT8: (cell type enhanced, 2095211.3 Intensity)
- ULK1: (cell type enhanced, 1361187.3 Intensity)
- ULK2: (group enriched, 403355.1 Intensity)
- UNC13A: (group enriched, 11931966.7 Intensity)
- UNC13C: (group enriched, 728235.7 Intensity)
- UNC5A: (cell type enhanced, 428437.7 Intensity)
- UNC5C: (group enriched, 22345349.8 Intensity)
- USP31 (ubiquitin specific peptidase 31): (cell type enhanced, 1566657.5 Intensity)
- USP46: (group enriched, 163322.2 Intensity)
- USP54: (group enriched, 284788.3 Intensity)
- VAMP1: (cell type enhanced, 5133682.2 Intensity)
- VAMP2: (group enriched, 206616003.2 Intensity)
- VAT1L: (group enriched, 24683782.1 Intensity)
- VGF: (group enriched, 38950625.1 Intensity)
- VPS9D1: (group enriched, 16523384.3 Intensity)
- VSNL1: (group enriched, 189338440.7 Intensity)
- VWA7 (von Willebrand factor A domain containing 7): (group enriched, 368787.0 Intensity)
- VXN: (group enriched, 227109.6 Intensity)
- WASF1: (group enriched, 20900616.8 Intensity)
- WBP1L (WW domain binding protein 1 like): (cell type enhanced, 6454.3 Intensity)
- WDR17 (WD repeat domain 17): (group enriched, 14867325.5 Intensity)
- WDR20: (cell type enhanced, 712052.1 Intensity)
- WDR44 (WD repeat domain 44): (cell type enhanced, 19700126.4 Intensity)
- WDR47: (group enriched, 6263558.7 Intensity)
- WDR48: (cell type enhanced, 13755384.7 Intensity)
- WDR7: (group enriched, 46222363.9 Intensity)
- WNK2: (cell type enhanced, 10706579.3 Intensity)
- WSB2: (group enriched, 331981.6 Intensity)
- XK: (group enriched, 420282.8 Intensity)
- XKR4: (group enriched, 1584748.8 Intensity)
- XKR6: (group enriched, 137285.0 Intensity)
- XKR7: (group enriched, 96352.5 Intensity)
- YJEFN3: (group enriched, 1268527.8 Intensity)
- YWHAG: (group enriched, 263456881.0 Intensity)
- YWHAH: (cell type enhanced, 187798736.6 Intensity)
- ZC2HC1A: (cell type enhanced, 8632579.5 Intensity)
- ZDHHC20: (cell type enhanced, 346957.9 Intensity)
- ZDHHC9: (cell type enriched, 1844172.7 Intensity)
- ZFP69B: (cell type enriched, 901286.7 Intensity)
- ZNF112: (group enriched, 576518.6 Intensity)
- ZNF365: (group enriched, 1969842.5 Intensity)
- ZNF461: (group enriched, 18889.9 Intensity)
- ZSWIM8: (cell type enhanced, 1148871.3 Intensity)

Gene class: Elevated expression in Astrocytes and Neuropil (cell type (protein))
